Gene list: Blau syndrome
Species: Homo sapiens
Database: Enrichr library Rare Diseases AutoRIF Gene Lists
Set type: genes associated with a disease
Resource: https://amp.pharm.mssm.edu/geneshot/

Genes (61):
- ADA (adenosine deaminase)
- BAD (BCL2 associated agonist of cell death)
- CAPS (calcyphosine)
- CAPS2 (calcyphosine 2)
- CARD9 (caspase recruitment domain family member 9)
- CASP1 (caspase 1)
- CCR4 (C-C motif chemokine receptor 4)
- CCR7 (C-C motif chemokine receptor 7)
- CCR9 (C-C motif chemokine receptor 9)
- CD14 (CD14 molecule)
- CD4 (CD4 molecule)
- CD40 (CD40 molecule)
- CD68 (CD68 molecule)
- CRP (C-reactive protein)
- CSK (C-terminal Src kinase)
- DAP (death associated protein)
- DOCK8 (dedicator of cytokinesis 8)
- EGFR (epidermal growth factor receptor)
- ERBIN (erbb2 interacting protein)
- HLA-B (major histocompatibility complex, class I, B)
- IL10 (interleukin 10)
- IL1RN (interleukin 1 receptor antagonist)
- IL6 (interleukin 6)
- INA (internexin neuronal intermediate filament protein alpha)
- KRT8 (keratin 8)
- LACC1 (laccase domain multifunctional purine nucleosidase 1)
- MALL (mal, T cell differentiation protein like)
- MALT1 (MALT1 paracaspase)
- MBP (myelin basic protein)
- MEFV (MEFV innate immunity regulator, pyrin)
- MSN (moesin)
- MVK (mevalonate kinase)
- MYD88 (MYD88 innate immune signal transduction adaptor)
- NAIP (NLR family apoptosis inhibitory protein)
- NLRC4 (NLR family CARD domain containing 4)
- NLRP1 (NLR family pyrin domain containing 1)
- NLRP12 (NLR family pyrin domain containing 12)
- NLRP3 (NLR family pyrin domain containing 3)
- NOD1 (nucleotide binding oligomerization domain containing 1)
- NOD2 (nucleotide binding oligomerization domain containing 2)
- NUBP1 (NUBP iron-sulfur cluster assembly factor 1, cytosolic)
- PAM (peptidylglycine alpha-amidating monooxygenase)
- PLCG2 (phospholipase C gamma 2)
- PRKN (parkin RBR E3 ubiquitin protein ligase)
- PSMB8 (proteasome 20S subunit beta 8)
- PSTPIP1 (proline-serine-threonine phosphatase interacting protein 1)
- PTMS (parathymosin)
- RAN (RAN, member RAS oncogene family)
- REN (renin)
- RIPK2 (receptor interacting serine/threonine kinase 2)
- S100A12 (S100 calcium binding protein A12)
- S100A8 (S100 calcium binding protein A8)
- SRI (sorcin)
- STAT1 (signal transducer and activator of transcription 1)
- STAT3 (signal transducer and activator of transcription 3)
- TLR2 (toll like receptor 2)
- TLR4 (toll like receptor 4)
- TNF (tumor necrosis factor)
- UNG (uracil DNA glycosylase)
- VIT (vitrin)
- XIAP (X-linked inhibitor of apoptosis)
